# cerebral cortex (part 6 of 12)

Organism: Mus musculus
Source: Alliance of Genome Resources curated wild-type expression
Aspect: anatomical structure
Further genes annotated only to more specific terms: 1659

Genes expressed here, continued:
- Hs3st6: (TS22, RNA in situ) PMID:14681479
- Hs6st1: (TS27, RT-PCR) PMID:15944372; (TS28, RT-PCR) PMID:15944372; 2 more
- Hs6st2: (TS24, RNA in situ) PMID:15944372; (TS28, RT-PCR) PMID:15944372; 5 more
- Hs6st3: (TS27, RNA in situ) PMID:15944372; (TS28, RT-PCR) PMID:15944372; 3 more
- Hsd11b1: (TS22, RNA in situ) PMID:14681479
- Hsd17b10: (TS22, RNA in situ) PMID:14681479
- Hsd17b12: (TS27, RNA in situ) PMID:14651920
- Hsd17b4: (TS22, RNA in situ) PMID:14681479
- Hsd3b1: (TS22, RNA in situ) PMID:14681479
- Hsd3b4: (TS22, RNA in situ) PMID:14681479
- Hsd3b6: (TS22, RNA in situ) PMID:14681479
- Hsd3b8: (TS22, RNA in situ) PMID:14681479
- Hsd3b9: (TS22, RNA in situ) PMID:14681479
- Hsf1: (TS28, knock-in reporter) PMID:24194600
- Hsf2: (TS27, RNA in situ) PMID:15618518
- Hsp90ab1: (TS28, RNA in situ) PMID:16602821
- Hspa12a: (TS28, RNA in situ) PMID:16602821
- Hspa12b: (TS28, RNA in situ) PMID:16602821
- Hspa1l: (TS28, RT-PCR)
- Hspa4l: (TS28, RT-PCR)
- Hspa5: (TS28, immunohistochemistry) PMID:27256505; (TS23, immunohistochemistry) PMID:16282978; 2 more
- Hspb1: (TS28, RT-PCR)
- Hspb7: (TS22, RNA in situ) PMID:14681479
- Hspb8: (TS22, RNA in situ) PMID:14681479
- Hspd1 (heat shock protein 1 (chaperonin)): (TS28, western) PMID:35496908
- Hsph1: (TS28, RT-PCR)
- Htr1a: (TS28, RT-PCR); (TS28, knock-in reporter) PMID:24194600; 1 more
- Htr1b: (TS22, RNA in situ) PMID:16824687; (TS28, RNA in situ) PMID:16602821; 3 more
- Htr1d: (TS28, RNA in situ) PMID:16602821; (TS28, RT-PCR)
- Htr1f: (TS28, RT-PCR); (TS28, RNA in situ) PMID:16602821; 2 more
- Htr2a: (TS28, RT-PCR); (TS28, RNA in situ) PMID:16602821
- Htr2b: (TS28, RNA in situ) PMID:16602821; (TS28, RT-PCR)
- Htr2c: (TS28, RNA in situ) PMID:16602821; (TS28, RT-PCR)
- Htr3a (5-hydroxytryptamine (serotonin) receptor 3A): (TS28, RT-PCR); (TS26, RNA in situ) PMID:30635555; 1 more
- Htr4: (TS28, RT-PCR); (TS28, RNA in situ) PMID:16602821
- Htr5a: (TS28, RT-PCR); (TS28, RNA in situ) PMID:16602821
- Htr5b: (TS28, RT-PCR); (TS28, RNA in situ) PMID:16602821
- Htr7 (5-hydroxytryptamine (serotonin) receptor 7): (TS28, RT-PCR); (TS28, knock-in reporter)
- Htra1: (TS20, immunohistochemistry) PMID:15557215; (TS26, RT-PCR) PMID:15557215; 1 more
- Htt: (TS28, RNA in situ) PMID:8528205
- Hus1: (TS28, northern) PMID:10395797; (TS26, RT-PCR) PMID:34746147; 1 more
- Hyls1: (TS23, RNA in situ) PMID:15843405; (TS28, RNA in situ) PMID:15843405
- Iars1 (isoleucyl-tRNA synthetase 1): (TS22, RNA in situ) PMID:14681479
- Iars2: (TS22, RNA in situ) PMID:14681479
- Ica1: (TS28, immunohistochemistry) PMID:8603775
- Icam2: (TS28, RNA in situ) PMID:16602821
- Icmt: (TS28, northern) PMID:12105862
- Id1: (TS28, northern) PMID:8224536; (TS28, RT-PCR)
- Id2: (TS28, northern) PMID:8224536; (TS27, immunohistochemistry) PMID:16148239; 10 more
- Id3: (TS27, RNA in situ) PMID:15618518; (TS21, RNA in situ) PMID:15618518
- Id4: (TS27, immunohistochemistry) PMID:16148239; (TS21, RNA in situ) PMID:15618518
- Ide: (TS22, RNA in situ) PMID:14681479
- Idh1: (TS22, RNA in situ) PMID:14681479; (TS25, RT-PCR) PMID:27215380
- Idh2: (TS25, RT-PCR) PMID:27215380; (TS22, RNA in situ) PMID:14681479; 1 more
- Idh3a: (TS22, RNA in situ) PMID:14681479; (TS25, RT-PCR) PMID:27215380
- Idh3b: (TS25, RT-PCR) PMID:27215380; (TS22, RNA in situ) PMID:14681479
- Idh3g: (TS25, RT-PCR) PMID:27215380; (TS22, RNA in situ) PMID:14681479
- Idi1: (TS22, RNA in situ) PMID:14681479
- Ido1: (TS28, RT-PCR) PMID:23786539
- Ids: (TS20, RNA in situ) PMID:20503373; (TS22, RNA in situ) PMID:20503373
- Ier5: (TS28, RNA in situ) PMID:16602821
- Ifi44 (interferon-induced protein 44): (TS28, RNA in situ) PMID:16602821
- Ifit1: (TS22, RNA in situ) PMID:14681479
- Ifit2: (TS22, RNA in situ) PMID:14681479
- Ifna7: (TS24, RNA in situ) PMID:7925651
- Ifnar1: (TS22, RNA in situ) PMID:14681479; (TS28, RNA in situ) PMID:16602821
- Ifngr2: (TS22, RNA in situ) PMID:14681479
- Ift172: (TS28, knock-in reporter) PMID:24194600
- Ift43: (TS28, knock-in reporter) PMID:24194600
- Ift46: (TS28, RT-PCR) PMID:25722189
- Ift74: (TS28, knock-in reporter) PMID:24194600
- Ift88: (TS28, knock-in reporter) PMID:24194600
- Igdcc3: (TS28, RNA in situ) PMID:16602821
- Igdcc4: (TS26, RT-PCR) PMID:33903225; (TS23, RT-PCR) PMID:33903225
- Igf1: (TS22, RNA in situ) PMID:14681479; (TS28, RNA in situ) PMID:16602821
- Igf1r: (TS28, RT-PCR)
- Igf2: (TS28, RNA in situ) PMID:15226823; (TS28, RT-PCR); 1 more
- Igf2bp1: (TS25, RT-PCR) PMID:23416452; (TS25, immunohistochemistry) PMID:36067310; 8 more
- Igf2bp3: (TS27, RNA in situ) PMID:16033648; (TS21, RNA in situ) PMID:16033648
- Igf2r (insulin-like growth factor 2 receptor): (TS28, RT-PCR)
- Igfbp2: (TS28, RNA in situ) PMID:16602821
- Igfbp3: (TS23, RT-PCR) PMID:33903225; (TS28, knock-in reporter) PMID:24194600; 2 more
- Igfbp5: (TS28, RNA in situ) PMID:16602821
- Igfbp7: (TS28, RT-PCR); (TS26, RNA in situ) PMID:30635555; 1 more
- Igfbpl1: (TS22, RNA in situ) PMID:14681479; (TS22, RNA in situ) PMID:17953485; 1 more
- Igh-V7183: (TS28, RT-PCR)
- Ighm (immunoglobulin heavy constant mu): (TS28, RNA in situ) PMID:40490799; (TS24, RNA in situ) PMID:40490799
- Igkc: (TS28, RT-PCR)
- Iglon5: (TS24, RNA in situ) PMID:34599206; (TS28, RNA in situ) PMID:34599206
- Igsf11: (TS28, knock-in reporter) PMID:24194600
- Igsf21: (TS28, western) PMID:28864826
- Igsf9: (TS28, immunohistochemistry) PMID:15340157; (TS26, RNA in situ) PMID:15340157
- Ikzf4: (TS28, RNA in situ) PMID:16602821
- Il10rb: (TS22, RNA in situ) PMID:14681479
- Il12a: (TS28, knock-in reporter) PMID:24194600
- Il17b: (TS28, RNA in situ) PMID:11738356
- Il17rd: (TS20, RNA in situ) PMID:11960706
- Il1rapl2: (TS24, RNA in situ) PMID:11587848
- Il2rg: (TS28, RT-PCR)
- Il34: (TS28, RT-PCR) PMID:20504948
- Il6st: (TS21, immunohistochemistry) PMID:12097503; (TS28, knock-in reporter) PMID:24194600
- Ilf2: (TS21, RNA in situ) PMID:11804788
- Ilf3: (TS21, RNA in situ) PMID:11804788; (TS21, RNA in situ) PMID:16033648; 1 more
- Ilk: (TS28, knock-in reporter) PMID:24194600; (TS28, RT-PCR)
- Impa1: (TS22, RNA in situ) PMID:14681479; (TS28, western) PMID:23205734
- Impa2 (inositol monophosphatase 2): (TS22, RNA in situ) PMID:14681479; (TS28, western) PMID:23205734
- Impact: (TS28, RNA in situ) PMID:9256468
- Impdh2: (TS22, RNA in situ) PMID:14681479
- Ing2: (TS28, knock-in reporter) PMID:24194600
- Inhba: (TS26, RNA in situ) PMID:30635555
- Inhbb: (TS28, knock-in reporter) PMID:24194600
- Inka2: (TS28, northern) PMID:26292052; (TS28, RT-PCR) PMID:36301793; 2 more
- Inmt: (TS22, RNA in situ) PMID:14681479
- Ino80d: (TS28, knock-in reporter) PMID:24194600
- Inpp5d: (TS22, RNA in situ) PMID:14681479
- Inpp5f: (TS24, RNA in situ) PMID:15964807; (TS25, RNA in situ) PMID:21424340; 4 more
- Inpp5k: (TS28, immunohistochemistry) PMID:38559586
- Inppl1: (TS22, RNA in situ) PMID:14681479
- Insc: (TS21, RNA in situ) PMID:16301171; (TS20, RNA in situ) PMID:16301171
- Insig2 (insulin induced gene 2): (TS28, RNA in situ) PMID:16602821
- Insl5: (TS28, RT-PCR) PMID:27069866; (TS28, RT-PCR)
- Insm1: (TS22, RNA in situ) PMID:14681479
- Insm2 (insulinoma-associated 2): (TS28, immunohistochemistry) PMID:21343251; (TS28, RNA in situ) PMID:16602821; 1 more
- Ints10: (TS28, knock-in reporter) PMID:24194600
- Ints12: (TS28, knock-in reporter) PMID:24194600
- Intu: (TS28, RNA in situ) PMID:16602821
- Ip6k1: (TS22, RNA in situ) PMID:14681479; (TS22, RNA in situ) PMID:21122108
- Ip6k2: (TS22, RNA in situ) PMID:21122108; (TS22, RNA in situ) PMID:14681479; 1 more
- Ipmk: (TS22, RNA in situ) PMID:21122108
- Ipo8: (TS28, knock-in reporter) PMID:24194600; (TS28, RNA in situ) PMID:16602821
- Ipp: (TS28, knock-in reporter) PMID:24194600
- Iqgap2: (TS22, RNA in situ) PMID:34321999
- Irag1: (TS22, RNA in situ) PMID:33798452
- Irak2: (TS28, knock-in reporter) PMID:24194600
- Irak4: (TS28, RNA in situ) PMID:16602821
- Ireb2: (TS22, RNA in situ) PMID:14681479
- Irf3: (TS27, western) PMID:20456021; (TS28, western) PMID:20456021; 3 more
- Irf5: (TS26, western) PMID:20456021; (TS27, western) PMID:20456021; 3 more
- Irf9: (TS28, RT-PCR)
- Irgm1: (TS28, RT-PCR)
- Irs1: (TS28, RT-PCR)
- Irx1: (TS21, RNA in situ) PMID:15618518
- Irx2: (TS22, RNA in situ) PMID:14681479
- Irx3: (TS28, RNA in situ) PMID:16602821
- Irx4 (Iroquois homeobox 4): (TS27, RNA in situ) PMID:15618518
- Isca1: (TS28, knock-in reporter) PMID:24194600
- Isl1: (TS26, RNA in situ) PMID:30635555; (TS27, RNA in situ) PMID:15618518; 1 more
- Islr2: (TS22, RNA in situ) PMID:14681479; (TS28, RNA in situ) PMID:15226823; 1 more
- Ism1: (TS28, immunohistochemistry) PMID:24675886
- Itch: (TS28, knock-in reporter) PMID:24194600
- Itga2: (TS28, RT-PCR)
- Itga3: (TS24, immunohistochemistry) PMID:10069334; (TS28, RT-PCR); 2 more
- Itga4: (TS22, RNA in situ) PMID:14681479; (TS28, RT-PCR)
- Itga5: (TS28, RT-PCR)
- Itga6 (integrin alpha 6): (TS28, RT-PCR)
- Itga7: (TS28, RT-PCR)
- Itga8: (TS28, knock-in reporter) PMID:24194600
- Itgam: (TS26, RT-PCR) PMID:34746147; (TS28, RT-PCR) PMID:34746147; 3 more
- Itgav: (TS24, immunohistochemistry) PMID:10069334
- Itgb1: (TS28, RNA in situ) PMID:16602821; (TS20, immunohistochemistry) PMID:22982319; 2 more
- Itgb2 (integrin beta 2): (TS28, RT-PCR)
- Itgb4: (TS28, RT-PCR)
- Itgb5: (TS28, RT-PCR)
- Itm2b: (TS28, RNA in situ) PMID:16602821; (TS23, RNA in situ) PMID:16919471
- Itm2c: (TS28, RNA in situ) PMID:16602821
- Itpa: (TS22, RNA in situ) PMID:14681479
- Itpk1: (TS22, RNA in situ) PMID:14681479
- Itpr1: (TS20, RNA in situ) PMID:9986730; (TS20, immunohistochemistry) PMID:11860456; 2 more
- Itsn1: (TS26, RNA in situ) PMID:23447614; (TS26, RT-PCR) PMID:27984743; 1 more
- Itsn2: (TS28, RNA in situ) PMID:16602821
- Ivd: (TS22, RNA in situ) PMID:14681479
- Jade1: (TS23, knock-in reporter) PMID:14612400; (TS22, RT-PCR) PMID:38171233; 1 more
- Jag1: (TS20, RT-PCR) PMID:23160044; (TS22, western) PMID:27719760; 1 more
- Jag2: (TS28, RNA in situ) PMID:16602821; (TS28, knock-in reporter) PMID:24194600
- Jak1: (TS28, RT-PCR)
- Jak2: (TS28, RT-PCR)
- Jak3: (TS28, RT-PCR)
- Jam2: (TS22, RNA in situ) PMID:14681479; (TS28, knock-in reporter) PMID:24194600
- Jam3: (TS28, knock-in reporter) PMID:24194600; (TS23, RNA in situ) PMID:21267068
- Jarid2: (TS22, RNA in situ) PMID:14681479
- Jmjd6: (TS28, RNA in situ) PMID:16602821; (TS28, northern) PMID:14645847
- Jph3: (TS28, RNA in situ) PMID:14559359
- Jph4: (TS28, RNA in situ) PMID:16602821; (TS28, RNA in situ) PMID:14559359; 1 more
- Jtb: (TS28, knock-in reporter) PMID:24194600
- Jun: (TS28, RT-PCR); (TS22, RNA in situ) PMID:14681479
- Junb: (TS21, RNA in situ) PMID:15618518; (TS28, knock-in reporter) PMID:24194600
- Jund (jun D proto-oncogene, AP-1 transcription factor subunit): (TS22, RNA in situ) PMID:14681479; (TS28, RT-PCR)
- Jup: (TS28, knock-in reporter) PMID:24194600; (TS28, RT-PCR)
- Kank2: (TS23, RT-PCR) PMID:33903225; (TS26, RT-PCR) PMID:33903225
- Kars1: (TS22, RNA in situ) PMID:14681479
- Kat2a: (TS21, RNA in situ) PMID:15618518
- Kat2b: (TS28, western) PMID:29184203; (TS28, RT-PCR) PMID:29184203; 1 more
- Kat5: (TS28, RT-PCR) PMID:29184203; (TS28, northern) PMID:19362146
- Kat6a: (TS22, RNA in situ) PMID:21122108
- Kat6b: (TS27, RNA in situ) PMID:10821753; (TS20, knock-in reporter) PMID:21804188
- Katnb1: (TS28, knock-in reporter) PMID:24194600
- Kbtbd3: (TS27, RNA in situ) PMID:15618518
- Kbtbd4: (TS23, RNA in situ) PMID:21267068
- Kcna1 (potassium voltage-gated channel, shaker-related subfamily, member 1): (TS25, RNA in situ) PMID:9671659; (TS22, RNA in situ) PMID:9671659
- Kcnab2 (potassium voltage-gated channel, shaker-related subfamily, beta member 2): (TS28, RT-PCR); (TS28, RNA in situ) PMID:16602821
- Kcnab3: (TS28, RNA in situ) PMID:16602821
- Kcnb1: (TS28, knock-in reporter) PMID:24194600
- Kcnh1: (TS28, RT-PCR)
- Kcnh2: (TS21, RNA in situ) PMID:14643686; (TS28, RNA in situ) PMID:14643686; 1 more
- Kcnh3: (TS25, RT-PCR) PMID:27224923; (TS28, RT-PCR) PMID:27224923; 5 more
- Kcnh5: (TS28, knock-in reporter); (TS28, RT-PCR); 1 more
- Kcnh6: (TS28, RNase protection) PMID:14643686; (TS28, RNA in situ) PMID:14643686
- Kcnh7: (TS28, RNA in situ) PMID:14643686; (TS21, RNA in situ) PMID:14643686; 1 more
- Kcnip1: (TS28, RT-PCR) PMID:16112838
- Kcnip2: (TS28, RT-PCR) PMID:16112838
- Kcnip3: (TS28, RT-PCR) PMID:16112838
- Kcnip4: (TS28, RT-PCR) PMID:16112838; (TS28, RNA in situ) PMID:16602821
- Kcnj10: (TS28, knock-in reporter) PMID:24194600
- Kcnj11: (TS28, knock-in reporter) PMID:24194600
- Kcnj12: (TS28, RT-PCR)
- Kcnj14: (TS28, RNA in situ) PMID:15226823
- Kcnj15: (TS22, RNA in situ) PMID:14681479
- Kcnj3: (TS28, RT-PCR)
- Kcnj4: (TS28, RT-PCR)
- Kcnj6: (TS28, RT-PCR); (TS27, northern) PMID:9721208; 4 more
- Kcnj9: (TS28, knock-in reporter) PMID:24194600; (TS28, RNA in situ) PMID:16602821; 1 more
- Kcnma1 (potassium large conductance calcium-activated channel, subfamily M, alpha member 1): (TS28, RT-PCR)
- Kcnn1: (TS28, knock-in reporter) PMID:24194600
- Kcnq1 (potassium voltage-gated channel, subfamily Q, member 1): (TS28, RT-PCR) PMID:26971948
- Kcnq2: (TS28, RNA in situ) PMID:9666519; (TS28, RT-PCR)
- Kcnq3: (TS22, RNA in situ) PMID:32610082
- Kcnt2: (TS28, immunohistochemistry) PMID:21862448; (TS25, immunohistochemistry) PMID:21862448
- Kctd13 (potassium channel tetramerisation domain containing 13): (TS28, RNA in situ) PMID:16602821; (TS28, knock-in reporter) PMID:29088697; 2 more
- Kctd18: (TS28, RNA in situ) PMID:16602821
- Kdm1a: (TS27, RT-PCR) PMID:39395799; (TS26, RT-PCR) PMID:39395799; 5 more
- Kdm1b: (TS22, RNA in situ) PMID:30186101; (TS22, RNA in situ) PMID:14681479
- Kdm2b: (TS22, RT-PCR) PMID:31317506; (TS20, RT-PCR) PMID:31317506; 5 more
- Kdm4a: (TS21, RNA in situ) PMID:15618518
- Kdm4b: (TS25, RNA in situ) PMID:27023172; (TS23, RNA in situ) PMID:27023172; 3 more
- Kdm5b: (TS21, RNA in situ) PMID:15618518
- Kdm5c: (TS28, RT-PCR) PMID:23246292; (TS27, RT-PCR) PMID:31691806; 2 more
- Kdm6a: (TS24, immunohistochemistry) PMID:26655900
- Kdm6b (KDM1 lysine (K)-specific demethylase 6B): (TS22, RNA in situ) PMID:30186101; (TS24, RNA in situ) PMID:23103168; 1 more
- Kdm8: (TS28, knock-in reporter) PMID:24194600
- Kdr: (TS28, RT-PCR)
- Kera: (TS28, RNA in situ) PMID:16602821
- Khdrbs1: (TS27, RNA in situ) PMID:16033648; (TS21, RNA in situ) PMID:16033648
- Khdrbs2: (TS27, RNA in situ) PMID:16033648; (TS21, RNA in situ) PMID:16033648
- Khdrbs3 (KH domain containing, RNA binding, signal transduction associated 3): (TS21, RNA in situ) PMID:16033648; (TS27, RNA in situ) PMID:16033648
- Khk: (TS28, RNA in situ) PMID:16602821
- Kidins220: (TS28, western) PMID:22048169; (TS26, western) PMID:22048169
- Kif11: (TS22, RNA in situ) PMID:14681479
- Kif15: (TS28, RNA in situ) PMID:15226823; (TS22, RNA in situ) PMID:14681479
- Kif17: (TS28, RNA in situ) PMID:16602821; (TS28, immunohistochemistry) PMID:17961552; 2 more
- Kif18a: (TS28, RNA in situ) PMID:16602821
- Kif1a: (TS28, western) PMID:9115736
- Kif1b: (TS28, RT-PCR) PMID:23416452; (TS28, RNA in situ) PMID:16602821; 4 more
- Kif1c: (TS22, RNA in situ) PMID:21862448
- Kif21a: (TS28, knock-in reporter) PMID:24194600; (TS28, western) PMID:22465342
- Kif21b (kinesin family member 21B): (TS24, RT-PCR) PMID:32415109; (TS26, immunohistochemistry) PMID:32415109; 10 more
- Kif24: (TS23, RT-PCR) PMID:30626697
- Kif26b: (TS28, knock-in reporter) PMID:24194600
- Kif2a: (TS25, western) PMID:28591194; (TS24, immunohistochemistry) PMID:29077851; 13 more
- Kif3a: (TS28, western) PMID:9115736
- Kif3c: (TS28, knock-in reporter) PMID:24194600
- Kif4: (TS22, RNA in situ) PMID:14681479
- Kif5a (kinesin family member 5A): (TS22, RNA in situ) PMID:14681479; (TS28, RNA in situ) PMID:16602821
- Kif5b: (TS28, western) PMID:31910261; (TS27, western) PMID:31910261; 2 more
- Kif5c: (TS27, RT-PCR) PMID:34966180; (TS24, RT-PCR) PMID:34966180; 4 more
- Kifbp: (TS24, western) PMID:31736709; (TS22, western) PMID:31736709; 2 more
- Kifc1: (TS22, RNA in situ) PMID:14681479
- Kifc2: (TS28, western) PMID:9115736; (TS22, RNA in situ) PMID:14681479
- Kifc3: (TS28, knock-in reporter) PMID:24194600
- Kifc5b: (TS22, RNA in situ) PMID:14681479
- Kirrel1: (TS24, RNA in situ) PMID:16874800
- Kirrel3 (kirre like nephrin family adhesion molecule 3): (TS24, RNA in situ) PMID:16874800
- Kit: (TS22, RNA in situ) PMID:14681479
- Kitl: (TS22, RNA in situ) PMID:14681479; (TS26, RNA in situ) PMID:15147765; 2 more
- Kiz: (TS28, RNA in situ) PMID:16602821
- Kl: (TS26, RT-PCR) PMID:39672006; (TS23, RT-PCR) PMID:39672006; 2 more
- Klc1: (TS27, western) PMID:31910261; (TS28, RNA in situ) PMID:16602821; 2 more
- Klf10: (TS28, RT-PCR) PMID:20201061; (TS20, RT-PCR) PMID:20201061; 3 more
- Klf11: (TS27, RT-PCR) PMID:20201061; (TS28, RT-PCR) PMID:20201061; 2 more
- Klf12: (TS21, RNA in situ) PMID:15618518
- Klf13: (TS22, RNA in situ) PMID:14681479
- Klf16: (TS22, RNA in situ) PMID:11744383; (TS20, RNA in situ) PMID:11744383; 1 more
- Klf17: (TS28, RT-PCR) PMID:37923173; (TS25, RT-PCR) PMID:37923173
- Klf3: (TS27, RNA in situ) PMID:15618518; (TS28, RT-PCR); 1 more
- Klf4: (TS28, RT-PCR) PMID:21985610; (TS26, RT-PCR) PMID:21985610
- Klf6: (TS21, RNA in situ) PMID:15618518; (TS27, RNA in situ) PMID:15618518; 1 more
- Klf7: (TS27, RNA in situ) PMID:15618518; (TS21, RNA in situ) PMID:15618518; 1 more
- Klf9: (TS28, RT-PCR) PMID:23696569; (TS26, RT-PCR) PMID:23696569; 1 more
- Klhdc2: (TS28, knock-in reporter) PMID:24194600
- Klhdc7a: (TS28, knock-in reporter) PMID:24194600
- Klhl3: (TS28, knock-in reporter) PMID:24194600
- Klk1b4 (kallikrein 1-related pepidase b4): (TS28, RNA in situ) PMID:16602821
- Klk6: (TS28, RT-PCR) PMID:11950511; (TS28, western) PMID:11950511
- Klk8: (TS28, RNA in situ) PMID:16602821
- Kmt2a: (TS21, RNA in situ) PMID:15618518; (TS27, RNA in situ) PMID:15618518
- Kmt2d: (TS22, RNA in situ) PMID:14681479; (TS23, RNA in situ) PMID:31228576
- Kmt2e: (TS22, RNA in situ) PMID:14681479
- Kmt5b (lysine methyltransferase 5B): (TS27, RNA in situ) PMID:36897941; (TS28, RNA in situ) PMID:36897941
- Kmt5c: (TS22, RNA in situ) PMID:14681479
- Kndc1: (TS28, RNA in situ) PMID:16099729
- Kpna1: (TS28, RT-PCR)
- Kpna2 (karyopherin subunit alpha 2): (TS28, RT-PCR); (TS22, RNA in situ) PMID:14681479
- Kpna4: (TS22, RNA in situ) PMID:14681479
- Krabd3: (TS27, RNA in situ) PMID:15618518
- Kras: (TS24, RT-PCR) PMID:28117393; (TS27, RT-PCR) PMID:28117393; 3 more
- Kremen1: (TS22, RNA in situ) PMID:14681479
- Krit1: (TS28, RNA in situ) PMID:12204286; (TS28, RNA in situ) PMID:16602821
- Krr1: (TS27, RNA in situ) PMID:16033648; (TS21, RNA in situ) PMID:16033648
- Krt18: (TS28, RNA in situ) PMID:16602821
- Krt19: (TS28, RNA in situ) PMID:16602821
- Krtap3-3: (TS28, RNA in situ) PMID:16602821
- Ksr1: (TS28, immunohistochemistry) PMID:12133899; (TS28, RT-PCR) PMID:12133899; 1 more
- Kyat1: (TS28, knock-in reporter) PMID:24194600; (TS22, RNA in situ) PMID:14681479
- L1cam: (TS25, immunohistochemistry) PMID:12209834; (TS25, immunohistochemistry) PMID:12091317; 15 more
- L2hgdh: (TS22, RNA in situ) PMID:14681479
- L3mbtl1: (TS21, RNA in situ) PMID:15618518; (TS22, RNA in situ) PMID:14681479
- Lalba: (TS22, RNA in situ) PMID:14681479
- Lamb3: (TS28, RNA in situ) PMID:16602821; (TS28, RT-PCR)
- Lamc1: (TS22, RNA in situ) PMID:14681479; (TS28, RNA in situ) PMID:16602821
- Lamc2: (TS23, RT-PCR) PMID:33903225; (TS26, RT-PCR) PMID:33903225
- Lamc3: (TS28, RNA in situ) PMID:16602821
- Lamp1: (TS28, RT-PCR) PMID:42072352; (TS24, RT-PCR) PMID:42072352
- Lamp2: (TS28, RNA in situ) PMID:16602821
- Lancl1: (TS22, RNA in situ) PMID:14681479
- Lap3: (TS22, RNA in situ) PMID:14681479
- Laptm4a: (TS28, RT-PCR)
- Laptm5 (lysosomal-associated protein transmembrane 5): (TS28, RT-PCR)
- Larp6: (TS27, RNA in situ) PMID:16033648
- Larp7: (TS21, RNA in situ) PMID:16033648; (TS27, RNA in situ) PMID:16033648
- Lars1: (TS22, RNA in situ) PMID:14681479
- Lasp1: (TS27, RNA in situ) PMID:15618518; (TS23, RNA in situ) PMID:21267068; 1 more
- Lats2: (TS28, knock-in reporter); (TS28, RT-PCR)
- Lbx2: (TS22, RNA in situ) PMID:10473138
- Lcat: (TS22, RNA in situ) PMID:14681479
- Ldb1: (TS28, RNA in situ) PMID:16602821; (TS28, RNA in situ) PMID:15226823; 2 more
- Ldb2: (TS26, RNA in situ) PMID:30635555; (TS20, RT-PCR) PMID:26655900
- Ldb3: (TS22, RNA in situ) PMID:14681479
- Ldha: (TS22, RNA in situ) PMID:14681479
- Ldhb: (TS22, RNA in situ) PMID:14681479; (TS23, RNA in situ) PMID:21267068
- Ldhc (lactate dehydrogenase C): (TS28, RT-PCR); (TS22, RNA in situ) PMID:14681479
- Lef1: (TS20, RT-PCR) PMID:29184203; (TS20, RNA in situ) PMID:22923088; 2 more
- Leng8: (TS28, RNA in situ) PMID:16602821
- Leo1: (TS21, western) PMID:23791194; (TS23, western) PMID:23791194; 4 more
- Lep (leptin): (TS28, RT-PCR)
- Lepr: (TS28, RNA in situ) PMID:16602821; (TS28, RT-PCR)
- Leprotl1: (TS28, knock-in reporter) PMID:24194600
- Letmd1: (TS28, RNA in situ) PMID:15226823
- Lfng: (TS27, RNA in situ) PMID:10675782
- Lgals3bp: (TS28, RT-PCR)
- Lgi1: (TS28, RT-PCR) PMID:18563303; (TS22, RNA in situ) PMID:21966449
- Lgi3: (TS26, RT-PCR) PMID:16545924; (TS28, RT-PCR) PMID:16545924; 1 more
- Lhpp: (TS28, western) PMID:36460727
- Lhx1: (TS28, RNA in situ) PMID:16602821; (TS22, RNA in situ) PMID:30635555; 5 more
- Lhx2: (TS24, RNA in situ) PMID:9880598; (TS24, immunohistochemistry) PMID:23863479; 14 more
- Lhx3: (TS28, RNA in situ) PMID:16602821; (TS22, RNA in situ) PMID:14681479
- Lhx4: (TS22, RNA in situ) PMID:14681479; (TS27, RNA in situ) PMID:15618518; 1 more
- Lhx5: (TS27, RNA in situ) PMID:15618518; (TS26, RNA in situ) PMID:30635555; 4 more
- Lhx6: (TS26, RNA in situ) PMID:22623674; (TS26, RNA in situ) PMID:12642493; 18 more
- Lhx9: (TS21, RNA in situ) PMID:15618518; (TS21, RNA in situ) PMID:9880598; 8 more
- Lif: (TS25, RT-PCR) PMID:29029363
- Lig1: (TS22, RNA in situ) PMID:14681479
- Lima1: (TS28, knock-in reporter) PMID:24194600
- Limch1: (TS28, RNA in situ) PMID:16602821; (TS28, knock-in reporter) PMID:24194600
- Limd2: (TS28, RNA in situ) PMID:16602821
- Limk1: (TS28, RT-PCR)
- Limk2: (TS23, RNA in situ) PMID:23519094; (TS21, RNA in situ) PMID:23519094; 1 more
- Lims1: (TS21, RNA in situ) PMID:15618518; (TS28, RNA in situ) PMID:16602821
- Lin28b: (TS28, knock-in reporter) PMID:24194600
- Lingo1: (TS28, RNA in situ) PMID:16602821
- Lipg: (TS22, RNA in situ) PMID:14681479
- Lipn: (TS28, knock-in reporter) PMID:24194600
- Lix1: (TS23, RNA in situ) PMID:12638132; (TS22, RNA in situ) PMID:14681479
- Llgl1: (TS21, RNA in situ) PMID:15618518; (TS22, RNA in situ) PMID:14681479
- Lmbr1 (limb region 1): (TS28, RT-PCR)
- Lmbr1l: (TS28, RT-PCR); (TS28, knock-in reporter)
- Lmnb1: (TS28, RT-PCR)
- Lmo1: (TS22, RNA in situ) PMID:14681479; (TS27, RNA in situ) PMID:15618518; 4 more
- Lmo2 (LIM domain only 2): (TS22, RNA in situ) PMID:14681479
- Lmo3: (TS26, RNA in situ) PMID:30635555; (TS26, RNA in situ) PMID:1507224
- Lmo4: (TS27, RNA in situ) PMID:15618518; (TS27, RNA in situ) PMID:19111533; 11 more
- Lmx1a: (TS21, RNA in situ) PMID:15618518
- Lncbar: (TS24, RNA in situ) PMID:35020876; (TS26, RT-PCR) PMID:35020876
- Lnpk: (TS22, RNA in situ) PMID:30032983
- Lnx1: (TS28, RNA in situ) PMID:11922143
- Lnx2: (TS22, western) PMID:25279559; (TS23, RNA in situ) PMID:21267068; 6 more
- Lpar1: (TS24, RT-PCR) PMID:35151977; (TS20, RNA in situ) PMID:8922387; 9 more
- Lpar2: (TS28, RNA in situ) PMID:16602821; (TS23, RNA in situ) PMID:21267068; 6 more
- Lpar3 (lysophosphatidic acid receptor 3): (TS22, northern) PMID:11087877; (TS28, RT-PCR) PMID:35151977; 3 more
- Lpar4: (TS28, immunohistochemistry) PMID:41411209; (TS24, RT-PCR) PMID:35151977; 4 more
- Lpar5: (TS24, RT-PCR) PMID:35151977; (TS28, RT-PCR) PMID:35151977
- Lpar6: (TS21, RT-PCR) PMID:33317583; (TS28, knock-in reporter) PMID:24194600; 2 more
- Lpcat1: (TS28, RNA in situ) PMID:15226823
- Lpcat4: (TS22, RNA in situ) PMID:14681479
- Lpl: (TS22, RNA in situ) PMID:34321999; (TS22, RNA in situ) PMID:14681479; 1 more
- Lpp: (TS28, knock-in reporter) PMID:24194600
- Lrfn1: (TS28, RNA in situ) PMID:16828986
- Lrfn2: (TS28, RNA in situ) PMID:16828986; (TS28, RNA in situ) PMID:16602821
- Lrfn3: (TS28, RNA in situ) PMID:16828986
- Lrfn4: (TS28, RNA in situ) PMID:16828986
- Lrfn5: (TS22, RNA in situ) PMID:35132236; (TS28, RNA in situ) PMID:16828986; 1 more
- Lrig1: (TS22, RNA in situ) PMID:14681479
- Lrig2 (leucine-rich repeats and immunoglobulin-like domains 2): (TS24, immunohistochemistry) PMID:26651291; (TS28, RNA in situ) PMID:15226823; 2 more
- Lrig3: (TS28, RNA in situ) PMID:16602821; (TS22, RNA in situ) PMID:26651291; 1 more
- Lrp1: (TS27, immunohistochemistry) PMID:23615909; (TS28, knock-in reporter) PMID:24194600
- Lrp10: (TS28, RNA in situ) PMID:16602821
- Lrp12: (TS28, RNA in situ) PMID:16602821
- Lrp5: (TS28, RT-PCR); (TS22, RNA in situ) PMID:14681479; 2 more
- Lrp6: (TS22, RNA in situ) PMID:14681479
- Lrp8: (TS26, RNA in situ) PMID:17045962; (TS22, immunohistochemistry) PMID:12586425; 1 more
- Lrpap1: (TS28, RNA in situ) PMID:16602821
- Lrrc14: (TS28, RNA in situ) PMID:19720120
- Lrrc3: (TS22, RNA in situ) PMID:14681479
- Lrrc4: (TS28, RNA in situ) PMID:16602821
- Lrrc47: (TS28, RNA in situ) PMID:16602821
- Lrrc49: (TS28, knock-in reporter) PMID:24194600
- Lrrc59: (TS28, RNA in situ) PMID:15226823
- Lrrfip1: (TS28, knock-in reporter) PMID:24194600
- Lrrk2: (TS20, RNA in situ) PMID:20403420; (TS22, RNA in situ) PMID:20403420; 8 more
- Lrrn1: (TS21, RNA in situ) PMID:15890332
- Lrrn3 (leucine rich repeat protein 3, neuronal): (TS28, RNA in situ) PMID:16602821; (TS21, RNA in situ) PMID:14643680
- Lrrtm1: (TS28, RNA in situ) PMID:12676565; (TS28, RNA in situ) PMID:16602821
- Lrrtm2: (TS28, RNA in situ) PMID:12676565
- Lrrtm3: (TS28, RNA in situ) PMID:12676565; (TS28, RNA in situ) PMID:26776509; 2 more
- Lrrtm4: (TS28, RNA in situ) PMID:26776509; (TS28, RNA in situ) PMID:12676565; 2 more
- Lsamp: (TS22, RNA in situ) PMID:14681479; (TS24, RNA in situ) PMID:15142957; 1 more
- Lsm3: (TS27, RNA in situ) PMID:16033648; (TS21, RNA in situ) PMID:16033648
- Lsm4: (TS21, RNA in situ) PMID:16033648; (TS27, RNA in situ) PMID:16033648
- Lsm6: (TS21, RNA in situ) PMID:16033648
- Lsm7: (TS27, RNA in situ) PMID:16033648; (TS21, RNA in situ) PMID:16033648
- Lss: (TS22, RNA in situ) PMID:14681479
- Lta4h: (TS22, RNA in situ) PMID:14681479
- Ltb: (TS28, RNA in situ) PMID:7846035
- Ltbr (lymphotoxin B receptor): (TS28, RT-PCR)
- Ltk: (TS28, RT-PCR) PMID:37291945; (TS27, RT-PCR) PMID:37291945; 1 more
- Luc7l3: (TS28, RNA in situ) PMID:16602821
- Ly6h: (TS28, RNA in situ) PMID:16602821
- Ly6k: (TS28, RNA in situ) PMID:16602821
- Ly86: (TS22, RNA in situ) PMID:30635555
- Lyn: (TS28, RT-PCR)
- Lynx1: (TS22, RNA in situ) PMID:14681479; (TS28, RNA in situ) PMID:16602821
- Lypd1: (TS23, RNA in situ) PMID:21267068
- Lypd6: (TS28, RNA in situ) PMID:16602821
- Lypla1: (TS28, knock-in reporter) PMID:24194600
- Lypla2: (TS22, RNA in situ) PMID:14681479
- Lztr1: (TS28, RNA in situ) PMID:34222248; (TS22, RNA in situ) PMID:14681479; 1 more
- Lzts3 (leucine zipper, putative tumor suppressor family member 3): (TS28, RNA in situ) PMID:16602821
- Macf1: (TS28, RNA in situ) PMID:16602821; (TS20, immunohistochemistry) PMID:25224226; 2 more
- Macir: (TS28, knock-in reporter) PMID:24194600
- Macrod2: (TS28, western) PMID:30227424
- Macroh2a1: (TS25, western) PMID:34046991; (TS27, RT-PCR) PMID:34046991; 8 more
- Mad1l1: (TS28, western) PMID:36357673; (TS24, western) PMID:36357673
- Mad2l1: (TS21, RNA in situ) PMID:15618518
- Maf: (TS22, RNA in situ) PMID:30635555
- Mafb: (TS21, RNA in situ) PMID:15618518; (TS22, RNA in situ) PMID:14681479; 1 more
- Mafg: (TS22, RNA in situ) PMID:14681479
- Mafk: (TS27, RNA in situ) PMID:15618518
- Mag: (TS28, knock-in reporter) PMID:24194600; (TS28, RT-PCR)
- Mageh1: (TS22, RNA in situ) PMID:14681479
- Magi3: (TS28, immunohistochemistry) PMID:15652357
- Mak16: (TS27, RNA in situ) PMID:16033648; (TS21, RNA in situ) PMID:16033648
- Malat1: (TS28, RNA in situ) PMID:22718948; (TS28, RNA in situ) PMID:16602821
- Man1a2: (TS28, RNA in situ) PMID:16602821; (TS22, RNA in situ) PMID:14681479
- Man2b1: (TS22, RNA in situ) PMID:14681479
- Manf: (TS28, immunohistochemistry) PMID:18718866; (TS28, RNA in situ) PMID:18718866; 3 more
- Mansc1: (TS22, RNA in situ) PMID:14681479
- Maoa: (TS22, RNA in situ) PMID:14681479; (TS28, RNA in situ) PMID:16602821
- Maob: (TS28, RNA in situ) PMID:16602821
- Map1b (microtubule-associated protein 1B): (TS28, RNA in situ) PMID:16602821; (TS28, RT-PCR) PMID:19362146
- Map1lc3a: (TS20, immunohistochemistry) PMID:25227738; (TS23, western) PMID:25227738; 8 more
- Map1lc3b: (TS21, RNA in situ) PMID:18069693; (TS23, western) PMID:25227738; 11 more
- Map2: (TS23, RT-PCR) PMID:16547973; (TS24, RT-PCR) PMID:16547973; 51 more
- Map2k2: (TS22, RNA in situ) PMID:14681479
- Map2k3: (TS22, RNA in situ) PMID:14681479
- Map2k4: (TS27, RNA in situ) PMID:10095085; (TS28, immunohistochemistry) PMID:10095085; 3 more
- Map2k6 (mitogen-activated protein kinase kinase 6): (TS28, RT-PCR); (TS22, RNA in situ) PMID:14681479
- Map3k1 (mitogen-activated protein kinase kinase kinase 1): (TS28, RT-PCR)
- Map3k12: (TS26, immunohistochemistry) PMID:12223406; (TS22, RNA in situ) PMID:14681479; 1 more
- Map3k14: (TS22, RNA in situ) PMID:14681479
- Map3k2: (TS22, RNA in situ) PMID:14681479; (TS28, RNA in situ) PMID:16602821
- Map3k5: (TS22, RNA in situ) PMID:14681479; (TS28, RNA in situ) PMID:16602821
- Map3k7: (TS28, knock-in reporter) PMID:24194600; (TS21, western) PMID:23483698
- Map4k2: (TS28, RT-PCR)
- Map4k3: (TS22, RNA in situ) PMID:14681479
- Mapk1: (TS28, immunohistochemistry) PMID:34222248; (TS20, western) PMID:19448628; 11 more
- Mapk10: (TS28, RNA in situ) PMID:16602821; (TS28, RNA in situ) PMID:8717339
- Mapk11: (TS28, knock-in reporter) PMID:24194600
- Mapk14: (TS24, western) PMID:27680501
- Mapk3: (TS28, immunohistochemistry) PMID:34222248; (TS24, western) PMID:19448628; 11 more

Identifier: EMAPA:17544
Parent terms: part of telencephalon; part of cerebral hemisphere gray matter
Child terms with annotated genes: cerebral cortex mantle layer (267); cerebral cortex marginal layer (387); cerebral cortex ventricular layer (2597); cortical subplate (267); cerebral cortex subventricular zone (1249); cerebral cortex ventricular zone (176); cortical plate (2464); cerebral cortex intermediate zone (978); cerebral cortex marginal zone (90); neocortex (3261); cerebral cortex vascular element (32); cortical preplate (98)
